# VZ in posterosuperior (dorsal) parietal cortex

Organism: Homo sapiens
Source: Harmonizome dataset Allen Brain Atlas Prenatal Human Brain Tissue Gene Expression Profiles
Set type: tissue
Association: gene-tissue associations by differential expression of gene across tissues
Measurement: gene expression by microarray

High expression (997):
PLVAP, IRF1, GPX3, SREBF1, ZNF384, NOTCH3, NUP210, AGO3, PGGHG, TMPRSS9, FZD8, BOC, DNAJC1, MRC2, LRATD2, CA3, TFAP2C, KRTAP25-1, FGFBP3, TRMT2A, HERC6, SLCO6A1, FSTL1, C16orf90, TBC1D1,
EFEMP2, SHROOM3, NCAN, FAM117A, JAM3, NAPEPLD, NLRC5, GP9, AQP5, PAXIP1, ZHX3, LPIN3, CDON, PLXNB1, PARP1, AXL, JUND, TIMELESS, SYNGAP1, LGALS3BP, LOC643387, TSPAN5, PACSIN3, LIPG, PDIA6,
CCN1, N4BP2L1, PDGFD, CHST14, PRDM16-DT, FZD2, TSPAN12, CBX8, NEDD4L, GPR137B, ADGRG6, ECHDC2, TTYH2, MMP19, PNRC1, RNF207, GDF6, RMDN3, TSEN34, SLC2A8, ACP3, SFRP1, PRSS33, LOC100131582, CRYAA,
GLI3, ANGPTL1, DMRTB1, FBXO32, TRIM9, FES, CRYAB, H1-0, OBSL1, TPRA1, GSTM4, MAT2B, NNMT, MAVS, TEP1, LRCH3, LRRCC1, SLC44A2, H2AC19, INHBB, P3H4, EGLN3, RASA4CP, PATZ1, KCNK16,
ASAP3, TRMT5, CDIN1, DMRT3, FMO1, ADAM15, MGARP, AJUBA, KCTD9P6, ILK, KRT7, GLT8D2, NRG1, ABCD4, LRRC57, HNRNPK, LTBP1, PSRC1, AQP6, DDB1, DAPK2, MFAP2, PHF13, EDARADD, SGK3,
IL10, KCNJ10, PLOD1, ILDR1, PXT1, C1orf226, ERBB2, SNRNP200, BPNT1, FLNB, GCA, SEMA5B, MXRA8, SOAT1, CYFIP1, MFAP4, TMED7, ANG, SYT11, SDC4, TGFB1I1, PHLDB3, KLHL27, ARSL, PBXIP1,
PPP1R35, CHRDL2, MOB3B, TP53I13, DAG1, CRB2, RBBP7, UNK, ADAM17, RFXANK, WNT16, LOXL1, VIM, COL4A5, CWF19L2, EMP2, P3H2, PLOD3, KCNN3, MAT2A, DNMBP, ITGA2, FLNA, CASP3, PLEKHG4,
LOC284648, NRIP2, PELI2, MTTP, PHIP, PHYHD1, THBS2, CCDC127, CA2, ATPAF2, PGM2, PPP1R3B, BPIFA1, HNRNPC, C21orf58, AEBP1, HMGN2P15, NCSTN, PLAT, CHPF, LRRC1, SERTAD3, PRKCQ-AS1, ARHGEF40, METTL4,
NUAK2, SBNO2, C1QL1, RPP14, PAICS, GINS4, DDR1, BST2, MEGF10, HDAC1, GAB1, CKB, AFG2A, ZNF143, ECRG4, LOX, RHOXF2, TBC1D2B, CXCL13, CLU, GPR108, CNPY4, ACTRT2, CTNNA1, ECI2,
IFT140, IL17RC, TRIP11, LRP10, TREX1, HES1, ADRB2, MBNL3, TYK2, ADAM9, HERC5, SLC2A10, PCGF5, SCARA3, PLEKHA7, KIF26B, TCIM, PRKD1, DZIP1L, FMO4, FBXL7, NUDT7, ZSCAN25, GATAD1, MAPT-AS1,
ACSF3, SCHIP1, CCDC15, BTG3, CELSR1, LRP4, RGS1, MPPED2, H3-3A, PRKD2, MINDY1, TTC23, NFE2L2, SELENON, SPG7, FKBP10, LOC649330, RNASE4, ZNF394, PRPS1L1, DSC3, SLC7A5P2, ITPRIPL1, ELAVL1, INTS14,
POFUT3, TNFRSF12A, CALHM2, INPPL1, GADD45G, OR2A20P, MTHFSD, ANKRD13C-DT, SPEN-AS1, KHNYN, SLC10A7, CHST10, OR7E24, SERPING1, CXCL12, ARID5A, SELENBP1, GPC4, RRM2, RAB32, RPRD2, SLC9B1P1, PHLPP1, TMEM123, DUSP10,
ZNF502, HSPA1B, ADAMTS6, MTARC1, MMS22L, SAMD4A, ZNF219, UHRF2, KTN1, ASAP2, MAPK7, PLA2G4D, TSPAN6, EPCIP-AS1, NKAIN3, ITGB8, PTCD3, VPS54, ZNF37A, PPP1CC, TLR3, KDM3A, ARAP3, ADGRV1, GSDMD,
CNN3, METTL25B, TRIOBP, ZNF321P, TSC22D2, SYVN1, CRTC2, APH1B, TGIF2, FOS, GADD45A, TMEM253, HEATR5A, SFRP2, TTR, H3P6, H1-10, USH1C, SLC9B1, RBM17, CSTB, TMEM39A, SMARCA5, ACADVL, CDH23,
BMP2K, PTH2R, ZNF568, SMC5, SDC2, NRARP, ACADSB, TMBIM6, CD164L2, DIPK1C, HELLS, ANKHD1-EIF4EBP3, HAUS5, POFUT2, FKBP14, MYO10, PDCL, PGLYRP1, KIF1B, IL33, OPLAH, RAB8B, REST, ASB3, HLA-A,
CPXM1, SUV39H2, CDH2, GYS1, LOC653653, LMNA, ARNT, WEE1, KLF3, GMCL2, ANXA1, CD58, SLC47A1, RNF130, CNMD, STOX1, FKBP9, PYGL, KDM2A, IGF1R, SLC30A6, HLA-F, NPEPL1, EFNA4, ZNF438,
SNX1, CT55, MCL1, PDIA4, FGL1, ERAP2, LZTS2, BRCA2, OTX1, BMPR1A, MBD2, MUC12, PLCE1, MORC4, AGPAT2, WDR49, PPP1R13L, CEACAM22P, PRDM16, ANKRD35, PTBP1, EMP3, LOC401098, COL11A1, TAGLN2,
ZNF691, STAG2, MIR9-2HG, MCAM, OTUD7B, FADD, LRRC75B, RNF135, PLEKHH3, SLC2A12, DDX60L, SOX3, P3H1, H2AC6, RASSF10, ZHX2, FOXO4, DPEP1, NID1, CDK2AP1, MAPK1IP1L, FRMD4A, CCDC61, PRAG1, TREML2,
MOXD1, AUNIP, FBN1, KIF24, H2AB1, CDCA7, PRND, CALD1, CDC14A, ATOSA, LOC554174, ZNF83, SOX6, H4C8, TPM1, SLC9A3-OT1, TMEM94, POGLUT2, RBPMS2, DCAF16, PAX6, TWSG1, C1RL, RHOD, PIK3R4,
GPATCH3, VCL, PHF11, FADS1, PLIN3, GATM, MGC15885, GINS1, CREM, IVD, CTH, BTBD19, DMRTA2, DDX27, MAMDC2, GEM, RCC1L, ZBED3, EOMES, ENKD1, H4C1, ABT1, TMEM79, DHTKD1, SLC40A1,
ZIK1, MAST4, MYO6, ORC6, CCDC71, PDK2, S1PR3, PCSK6, CDO1, CD177, TMEM248, CUL4A, ZNF432, MCM5, PLIN2, PCDHGA8, SPICE1, SUZ12, SCRN2, RCN1, AFF1, FYCO1, MKS1, ACSS3, JUN,
PRDM13, COL9A1, RBM23, BTG2, E2F6, BCKDHA, STX10, HMGN2, LAMP2, ARSG, SCYL3, LBR, PTPN21, BRAT1, CCDC28A, ANXA6, ADIPOR2, PHGDH, PNRC2, REEP4, SMO, FSIP2, H1-3, TBL1Y, KDM3B,
CTBP2P5, MTMR11, NKX3-2, MRPL17, IQGAP1, CAT, PLXNB2, RDH11, TMEM216, EML3, TIAL1, CASP6, MUC1, GEMIN4, RLN1, LIMD1, RNF222, DCPS, DDX3X, AIF1L, FGGY, SLC25A43, ERLIN2, CCL4, IL12A,
CNBP, ACTL6A, PTCH2, CCN2, H3C7, MAGT1, BMPR1B, NUDT9P1, POLD1, GTF2F2, ANXA2P3, PKD2, TPP1, MDC1, ANKK1, ITGA6, TTYH3, HINT2, PHKA1, SCML2, WWTR1, SLC12A4, GPBP1, HEPH, HCFC1,
TMPRSS5, P2RX4, POPDC1, SP2, MTCL1, PTTG1IP, CTDSP2, SLC15A4, SLC2A5, AGTRAP, FAS, IKBIP, GFAP, EXT1, SNX33, BBX, CCL5, TOB2, PAPSS2, EP400P1, STON1, IL21R, AS3MT, SLC10A3, IQGAP2,
MDFI, SUMF1, PXDC1, S1PR1, OGFOD3, GPANK1, C1R, PSAT1, TMEM129, TOR1AIP1, PIGM, FAM111A, LCTL, RPA1, SLC35F5, AKR7A2, MTHFD1, ATP10D, ACSM5, EVA1A, VCAM1, MIS18A, CDC14B, VGLL4, PNP,
PARP9, TFAMP1, ATP10B, PIR, POGLUT3, DPY19L4, SZRD1, KRTAP12-2, NINJ1, SOX9, LRRC19, ZNF560, GPC1, CASP7, NBR2, NR2E1, MTAP, HAUS8, SALL1, FAM182A, SGCG, GUSB, HMGCL, BMP7, PRKCQ,
TAF1A, ABTB2, RFX2, RBM43, ZNF524, RIT1, CUTC, RRM1, HECA, SERTAD1, CD99, H2BC21, CASP1, SLCO1C1, TSPAN31, LIMA1, OXER1, PLCH1, ELL3, LOC441124, SLC41A1, MICA, FOXJ1, CDC73, CSTF2T,
FOLR1, HKDC1, RLBP1, MCM3, SELENOP, TMT1A, PHYKPL, APPBP2, ETAA1, NHLH1, PFKFB3, NUP205, LOC440181, E2F5, SEPTIN4, CDC14C, LOC100270746, LOC100128164, TMEM170A, HEXA, LPCAT1, JAM2, FBXW8, VSIG10, OR10G7,
SHMT1, HPSE, INA, NUDCD2, TM9SF1, PMP22, HIBCH, OR7E156P, KIF20B, ABHD3, OPN5, STAM2, PRDM5, MAP3K20, BEND7, FBXL12, DDX60, C19orf48P, GLCCI1, SENP2, TMTC2, LOC283701, KCNJ13, GMPS, CPSF1,
SRRT, ZNF252P-AS1, LOC100132831, HMG20B, DACH1, HACE1, TMEM67, GABPA, RP2, PLOD2, INPP1, CTSD, H3C11, MCCC2, CDKN1B, MIR924HG, COL6A2, PDK4, RNF149, SYPL1, COMT, SEPTIN9, RCN2, MIR9-3HG, ABCB11,
TGIF1, LRRC37BP1, THSD1, CD44, LPXN, H2AC7, SPG11, ARSA, PLEKHG4B, GULP1, SLC11A1, OR7E36P, ELF1, CYBRD1, VEGFA, ADCY7, H1-2, H3C10, ZNF788P, NEIL3, PLA2G6, TONSL, C1orf35, RPN1, NUBP1,
XPNPEP3, CYBA, E2F8, TEAD2, DNAH11, RAD51C, ZNF367, ATG4C, ZNF37BP, CBR1, PLAG1, SYNRG, SLC16A6P1, RFTN2, MFSD8, ABTB1, RELA, SNAP23, DENND4C, DENND5B, FXYD3, CENPC, WBP4, TMED10P1, TMEM35B,
EVC2, MASTL, SCAF11, SLC60A2, TOB2P1, ZNF460, SYNE2, TRDMT1, GOLM2, CCDC47, DCAF12, ZNF699, AZIN2, PXDN, RILPL2, WDR86-AS1, ITGB5, LRRC58, GPT2, EXT2, QKI, GBP1, LAMB2, IRF9, NUP54,
H3C4, EREG, MBNL2, SMC2, LOC643085, SMC4, ASCL1, RCL1, RPL23AP64, GON4L, CLCN2, CCDC102A, MED14, PALLD, TGDS, SFXN5, TIFAB, SRRM1, CTSK, TBX19, S100PBP, DENND11, AMMECR1, SEPTIN2, NRM,
LRIG1, LOC341378, LOC150776, RASA1, CBX2, HLA-K, TACC3, METTL27, TRIP6, GOLIM4, ANXA2P1, PRELID2, NLRX1, PLSCR1, LAS1L, PIM1, LINC00921, TPPP2, PARP4, H3C12, RPN2, H2AC16, IDH2, APEX2, CFAP418,
RMI2, KIAA0586, BCL2L12, KNTC1, CAPG, NXT1, HLA-B, TEX15, GOLM1, CTSO, LAMA1, SFT2D3, UFSP2, KCNE3, H2AX, SMAD3, INTU, NAALADL1, ID4, CCDC22, CNOT1, TMX1, NOX4, CENPI, ZNF649,
TYMP, LZTFL1, PPAT, GSTO2, NCAPH, LRIG3, WWC2, AKR7A2P1, LOXL4, TAS2R45, ECI1, NEK6, TRA2B, ZNF664, RNF26, GALNT16, BBS2, C18orf54, RIPOR3, THTPA, STARD9, LTBP3, PJVK, HILPDA, RARRES2,
SLC16A6, ABCG1, LOC727803, TMEM131L, IGF2BP1, USP27X-DT, SCAMP2, ARX, NBR1, UMPS, SUSD3, CNTLN, SDE2, MPST, BEST3, DPM3, LAPTM4A, CLEC7A, ACP6, FAM120C, NDE1, NFATC3, OAS3, NECTIN4, DRAM1,
OR8A1, ATP7A, TRERF1, ZNF572, MAP3K5, RNA28S5, H3-4, IL18, PABPC1L, DLEU1, TBL1X, IMPA2, PERM1, CASKIN2, KRT39, PTPRC, PRKD3, BAG4, ARAF, CLEC18A, CENPQ, H4C7

Low expression (593):
RIIAD1, BICDL1, MAP7D2, ITGA3, LINGO1, KLF4, GABBR2, MRPS21, TMEM266, ARFGEF3, TTC13, FBXO15, RTN4RL1, VXN, AKAP11, CLUL1, DUSP7, RAB3C, ARPP21, GNG8, STX3, DSTN, FRMD3, GUCY1A1, MTUS2,
FAM43B, KCNIP1, SH3GL3, ZNF470, C11orf87, TNFRSF21, MRPL20, PCDHA3, COX5A, AQP11, UQCRH, GRK4, RELL2, RIC3, ATMIN, KRT19, GTF3A, CETN4P, NDST3, PEDS1, FABP6, LRRC24, OPCML, C2orf80, SCN2B,
RIT2, FAM133A, IFT20, DCAF4, DGAT2, CALM1, PCDHA5, SEC11C, ST6GAL2, USB1, DDN, GPR85, PCDHA1, PDGFRA, MICAL2, PCP4L1, HOMER1, NPM2, CPEB3, RNPC3, PTPN3, RUNDC3B, TPD52, ICAM5, ABCB9,
RAC3, UFC1, C2orf15, SPINT2, HOMER2, CRLF1, HSBP1L1, HTR5A, SHANK2, LOC375196, TACR2, PTPN5, SYT12, CDS1, PDGFA, DDX25, BRINP3, PGBD5, UROS, CARMIL2, COX5B, NDUFB1, ZBED11, SCN2A, BBLN,
STAR, TSPAN17, ADH1C, DSCAM, CORO2A, MAGIX, KCNF1, CALHM6, S100A10, KCNQ5, CERT1, SYNJ2, NOPCHAP1, LRRC28, PMS2P5, ATP8A2, PALM2AKAP2, SRD5A3, AKIP1, EPHA1, MICOS13, FRMPD4, UQCRHP2, LRTM2, SFXN3,
LYST, ARHGAP20, SULT4A1, ATP5MC1, TNNT1, MAPKBP1, TIGAR, PLPP4, ACOT7, AADAT, DOCK9, LINGO2, GRK3, ATOX1, RASD2, PLPP6, MRPS15, NME2P1, ELMOD1, DYNLT3, FBXO25, CFAP68, KCNS1, UNC13A, EIF3J,
KGD4, CCN3, NALF2, F12, BFSP1, CHRNB1, TM9SF2, HENMT1, SNHG28, BOLA3, LETR1, CKMT1B, PAK6, NANOS3, REEP1, KIF3A, UQCRC2, PDXDC1, CLCN4, MCUR1, FOXD4L3, CALN1, SMPD3, B4GALT5, RIPPLY2,
DRC11, KIF3B, FLJ45248, PNO1, RGS17, KIAA0319, TRPC4, KIAA1549L, TMEM126A, STRBP, EFNA3, GUK1, RIMBP2, HPCAL4, HSF4, RAPGEF5, SS18L1, STRADB, SEC61A2, SCD5, PPP1R13B, LOC344967, GABRA5, ADAMTS3, RAB11FIP2,
DKK1, RNF145, SP5, SYT5, PLCXD3, ACSL4, FOXH1, GOLGA7B, FGF7P3, TMEM160, DNAJC6, IRAG1-AS1, SYT3, LOC100287525, ARG2, MGAT5B, PLK3, FAM151B, ARHGDIG, SLC8A3, TSPAN19, UQCRFS1, CHRNA4, SMARCD3, TRAK2,
WNT10B, IL11, KCNIP2, JPH4, HDGFL3, B3GNT4, NICOL1, SNCB, SEMA6D, NMNAT2, STK32C, CTXN2, EEF1A2, POMZP3, MSANTD1, SLC25A33, ETV2, NME1, SLC10A5, REV1, NETO1, DPP6, MTMR9, SHLD2, STIM2,
GPR155, LOC100288929, CAMKV, DNM3, CYP4Z1, NME2, PVT1, MYL6B, ABCC12, CDC42, ASNS, CELF6, MEAF6, DUSP2, ITIH3, MSRA, ECPAS, CKMT1A, SUSD4, XTBD1, JAKMIP1, LRRC56, SLC39A3, CXCL14, MASP2,
LOC100128174, SNAPC5, PTPRE, DOCK4, SMIM29, RAB15, C8orf74, SLC46A1, SELENOW, SNHG14, CCDC184, SNHG32, NDUFAF5, FAM20B, APBB3, CD8A, ZNF517, TRPM3, TRIM29, ADCY1, POLR2I, SNU13, FBXO41, PDZD4, LIN7B,
SH3BP5, DTNBP1, SERPINI1, TIGD2, RAB33A, ADGRL3, CATSPERZ, ANKS1B, EPHA10, LOC155060, LMNTD2, RYR2, SPDYE3, RAB11FIP4, ST20, C1orf216, CARMIL3, SYT13, CDKN2D, SAMHD1, GLIPR1L2, PRODH, MRPL21, AGAP1, ADGRB1,
FAXC, ERC2, SLC37A1, TRIM74, CIDEC, ATP5MG, ABHD14A, GRIN1, FBXL15, AFAP1L2, SCG2, STXBP5, FKBP1B, ARHGEF12, MYOM2, NAA80, RAI2, DSTYK, SLC7A1, CACNA2D3, MRPL34, SEC14L5, KIF5C, HPRT1, GDAP1L1,
GNA14, ARHGAP44, CBX6, RTN4IP1, DUSP5, RASGEF1C, SLC25A14, PARD6A, ERP29, LOC642852, RAB3A, ARHGAP23, COPS3, BTBD8, SCG5, ZNF540, PCP4, ENTPD6, PIK3R1, ICA1, PARP6, STK32B, HS3ST2, ADORA1, LHFPL4,
DLGAP2, PTPRD, PLA2G4C, NSF, GPR61, TNIK, PPP1R14C, PDE1B, C1orf52, AMER1, ATP5PD, PTGDS, NAA11, FABP3, PHACTR3, LOC100287869, LGALS8, MFSD6, ZCCHC17, GFOD1, CCNQ, RGS6, WNT4, OGDHL, CSRNP3,
DMGDH, ATP5PO, GUCY1B1, FYRD1, YWHAH, ASPNAT, HCRTR2, CPNE5, C1QTNF4, CXADR, DTNB, TTC9B, N4BP3, PFDN2, MRAS, MAPT, LOC389607, NCS1, HOOK1, CDKL3, TSPAN1, AHR, LINC01128, DGKE, PPM1J,
TULP4, CAMK2B, WDR7, DEF8, MCHR1, ANK3, FCHSD1, KSR2, RBFOX1, DUSP23, PRKCE, GUCY1A2, MMD, CHCHD6, FAM78B, SRRM3, MATCAP1, YWHAB, MICU3, CHGB, PRRT2, PTPRN2, KCND2, PLEKHA1, HS6ST1,
HECTD1, PINK1, EIF4ENIF1, FAM241A, WSB2, SEPHS2, LYSMD2, LARP6, ARHGEF9, PPP1R16B, ALDH3B2, KRT222, MAPDA, HSPA12A, CAMK4, SMIM10L2B, SPMIP5, GRIK2, TPST2, COMMD9, NAV2, PEX39, RAB11A, MGC2889, SCG3,
TRIM67, STMN2, GPR19, LOC100131471, YBX1, MYT1L, NPEPPS, POMC, PIGW, ACTL6B, GRID1, NT5DC3, PGM2L1, NGEF, ADCY8, PRKCB, LRRC3, UQCR10, KIAA0930, SSTR1, AHNAK2, PWARSN, CRTAC1, ATP6V0B, RAB9B,
PITPNA, PTPRT, MATK, KCNJ6, CLTA, EPB41L1, NDUFB9, SFTPD, KCNMB4, ATL1, PAM16, PAK1IP1, TNNI3, AP5B1, RPS6KL1, EPCAM, AP3B2, TMCC2, PHF24, CCDC91, C12orf75, THRA, UNC79, DMRT2, KLHL2,
MINDY3, STYK1, CCDC85B, SIPA1L3, TSLIG3C, FAM174B, SLCO3A1, SEPTIN4, PORCN, SMYD3, ELOB, SMAP1, TATDN2, SNAP91, FH, NFE2L3, RELCH, TMEM63C, FBXO9, PHYHIP, SNCA, NTAN1, TF, DPRX, UCHL3,
PCSK1N, EXOG, PRSS3P2, SYN2, APPL1, RHCE, GFRA1, SHISAL1, PTPRO, PANK3, GPRIN1, RERGL, TSPAN13, SCAMP5, PDZD2, CYP2E1, FAM241B, SLITRK6, BLOC1S2, IRAK2, PRKCG, CAMLG, ARPC5L, SLC38A1, CYP4X1,
AGBL5, USP32, GABBR1, C2CD2L, RAP1GDS1, XKR4, DISP2, CDK5, CPNE7, GLT1D1, SYT1, CTNNA2, GRIA2, HYCC2, TPPP, LRRTM4, C19orf73, NPDC1
